HELT (helt bHLH transcription factor)
Homo sapiens, ChEA3 tissue library, endocrine glands

Content: genes co-expressed with the factor in samples of this tissue

Co-expressed genes (300):
OR9K2, OR51T1, OR4K13, RP11-97I14.1, RP11-467I20.4, RBMY1J, RP11-173D3.3, TSPY17P, RP11-646J21.7, RPL30P9, TCP11X3P, HMGN1P5, OR4A19P, RPL30P12, OR2T27, RP11-290L1.7, HSFY4P, RP11-324E6.4, OR7A3P, OR9M1P, OR4C7P, RP11-157B13.13, RP11-157B13.3, IFNL3, CTA-415G2.2,
AC123900.2, OR10Q2P, OR4A8, OR13C7, SPRR2G, DEFB123, IGHVII-78-1, RP11-386B1.1, SQSTM1P1, OR51G2, OR1E2, RP11-34P1.4, WBP1LP4, OR7E160P, OR4A21P, RP11-272G22.1, RP11-278L15.4, RP5-1014O16.1, TRBV25OR9-2, RP11-89K18.1, RP5-865E18.2, CICP2, AP000859.4, KRTAP4-4, AE000658.30,
OR4K5, YY1P2, RP11-561C5.7, GRPEL2P1, RPS29P2, OR51G1, MTND4P18, RP1-225L15.1, DEFB108E, OR10J8P, RFC5P1, RP11-428G5.1, RP11-25D10.1, RP5-937E21.1, KRTAP4-3, RP11-589F4.2, TBC1D3P7, OR5BL1P, RP13-177J6.3, VN1R31P, RP6-166C19.14, RP1-169P22.2, OR5AC1, RP11-2L13.1, AC003045.1,
OR4K4P, RP11-846F4.14, OR52A5, RP11-62L10.1, RP11-48L13.1, RP3-347M6.3, RP11-373A6.1, C1DP4, RP11-432M8.1, OR9K1P, BMI1P1, RPSAP37, RP11-267M23.7, RP11-813N20.2, STMN1P2, OR11G1P, RP11-678B3.1, RP11-295P22.4, RP11-420H19.1, IFNA17, ACTR6P1, AC018880.1, RP11-64C12.9, CTD-2057J6.1, RP11-91I11.1,
RPL19P1, CTD-2007F2.1, POLR3KP2, RP11-688D15.2, AC016696.1, RP11-408E5.6, RP11-21G20.4, RP11-365O16.1, RP11-340M11.1, OR4E2, RP11-362I1.2, LRRC34P2, NDUFS5P6, RP11-432M8.10, RP11-662I13.1, RP4-657M3.2, RPL12P48, OR9Q2, OR4K17, BSPH1, SMC4P1, RP1-21P18.1, PHB1P14, OR56A4, RP11-702F3.2,
RP11-385N17.3, BNIP3P2, CTD-2345H1.1, XTBD1P3, AC005357.1, HMGN2P34, KRTAP9-1, RP11-617O8.1, KRTAP12-3, AC073987.2, CYP4F36P, RP11-502F1.2, OR2G2, RP11-21I4.4, CTD-2526L21.2, RP11-146P2.1, OR5F2P, AC006328.9, CH17-223I5.1, CLUHP2, GU182343.7, IGKV2D-19, IGLVVII-41-1, RP1-20I3.3, RP11-485B17.9,
RP11-693I21.1, RP11-73B8.3, AC002523.1, KRTAP23-1, RP11-33E15.1, HLFP1, UBQLN4P2, RP11-719C20.1, RP11-812E19.5, IGLV3-4, RP11-448N3.1, HMGB3P13, RP11-344G13.2, GOLGA6L16P, CTC-280C13.1, VN1R38P, RP11-108M12.2, RP11-616M22.9, RP11-74M13.6, RP11-436P7.1, C1QL1P1, RPEP5, GU182343.1, RP11-347H15.6, LSM1P2,
NR1H5P, ADAM24P, AC013410.2, OR5L1, RP11-164N20.2, RP11-386B13.1, RP11-80F22.16, TSPY12P, GNG5P5, RP11-416K24.1, RNF10P1, KRTAP2-5P, RP11-1299A16.1, RP11-248E9.4, TRAPPC2P5, RP3-357I16.1, RP11-242C24.3, OR51A2, PIGPP2, RP11-488I4.2, CTD-2200P10.3, LCE3E, RPS21P8, TOMM22P1, DDX43P2,
RP11-154D9.1, RP11-134L4.2, RP11-377K22.2, REREP2Y, RP1-20N18.10, CTC-457E21.7, ABC12-47043100G14.2, ABC8-43014700C16.1, ABHD17AP7, AC005042.1, AC005626.3, AC005794.1, AC006070.12, AC006133.3, AC006160.8, AC006328.1, AC006335.10, AC006335.6, AC006366.3, AC006390.4, AC006445.1, AC006499.9, AC006989.2, AC007115.3, AC007322.1,
AC007322.5, AC007322.7, AC007742.3, AC007967.2, AC007967.4, AC008622.1, AC008641.1, AC008834.2, AC009121.1, LINC03052, AC009491.2, AC009892.2, AC009947.2, AC009963.4, AC009969.1, AC010086.5, AC010141.6, AC010141.8, AC010154.2, AC010492.4, AC010518.2, AC010518.3, AC011380.1, AC012005.2, AC012306.2,
AC012363.1, AC015818.6, AC016734.1, AC017019.1, AC018902.1, AC022210.1, AC026449.1, AC055866.1, AC063956.1, AC063956.2, AC069499.1, AC073130.2, AC078974.2, AC087499.8, AC087651.1, AC087651.2, AC091304.1, AC092601.1, AC092628.3, AC097463.2, AC098784.1, AC103563.6, AC104581.1, AC105009.1, AC114755.2,
AC126407.1, AC127391.3, AC133104.2, AC137675.1, AF196972.10, AF228730.5, AF254982.2, AL049872.1, AL133475.1, AL135842.1, AL138751.1, AL158839.1, AL162426.1, AL353997.11, AL356135.1, AL645922.1, AP000457.2, AP000567.27, AP001506.1, AP001888.1, AP006294.2, BPY2, BPY2B, BPY2C, BPY2DP
